Gene class: Blood expression cluster 14: Non-specific - Unknown function
Species: Homo sapiens
Database: Human Protein Atlas

Genes (292):
STAP1 POLR3D ZNF35 MB TULP3 GPAM OGT B3GNT7 C1orf198 OR1I1 ELL3 MACROD2 RALGPS2 PCK2 SUDS3 DENND11 NUMBL SMIM47 RBM28 RERE WFS1 TSLIG2 TFB2M IGLV8-61 FDX2
IGLV9-49 RABEP1 DZANK1 APOC2 CLHC1 SLC25A45 TIMM23B ZBED2 HPS3 UST SLC2A1 AIM2 THOP1 KIF3B HMCES CC2D2B TNFSF9 SELENOI PLEKHA2 IFT88 PWWP2A SPRYD7 PABIR3 PHACTR4 NUDT8
ZSCAN9 GPAT2 CHMP4C LDB2 MALT1 LRIF1 AUTS2 QPCTL GLI4 CLOCK MSH3 RPAP3 PUS10 FANCL PLEKHG1 PUS1 ITFG2 SRM DHX57 THAP9 ACE KDELR3 CHM ANKIB1 PARP1
IFNLR1 NPIPB5 AK8 SYNGR3 DOK7 WDR4 CEP135 BRMS1L SGCA TRMT61B MAJIN CD83 GCOM1 LIN7B EP400 BAALC SPINK2 TTC21B HNRNPDL ENSG00000249319 PTPN11 FAM111B PCYT2 FBXW8 TNFRSF13C
POLA1 CDCA3 CYP2U1 JUN CPOX ZNF442 CA14 DFFA RPRD1A ABHD16A IGKV2D-24 SERPINE1 POF1B PHF7 USP28 NAA15 EFNA3 APOBEC2 VPREB3 LZTFL1 BICD1 MTMR4 WDSUB1 ZNF530 NAB2
ZBTB32 H4C9 CEP89 IGHV1-24 RBBP6 AARS2 TOGARAM1 STRBP RALGPS1 ZNF322 MSH5 CCNB1 DNMBP CD38 SLC60A2 ZNF660 ZNF692 GON4L NAA50 ICA1L PRDX4 MMRN1 SLC35D4 CCNJ UTP25
SLC44A1 U2AF1L4 L3MBTL3 L3MBTL4 ZBTB10 IGHV3-13 LRWD1 DDX10 PPP1R9A PPP5C ADD1 ANKRD37 MIPEP IGKV1-8 SLC24A1 RBFA CD79A IL6 PYCR1 RRAS2 FZD6 ACO2 PYCR3 IFI16 ZNF175
TSPAN13 ZFAND4 ENSG00000260643 SAV1 CXXC5 ATAD5 RINL IL9R PIKFYVE KHDRBS1 IGLJ7 APOBEC3B FGGY SMIM10 H2AC13 DTNBP1 PEG10 HECTD2 AIDA THG1L DHX35 KCNN4 QTRT2 LAMC1 FCRL1
ZNF296 ADD2 DARS2 RBM19 IGHD2-2 ZFP28 DISP1 TSPAN3 SLC35F5 VAV3 ZNF334 APOBEC3F SLC17A9 ENSG00000203546 SCAF4 SMYD5 LARS1 CDCP1 SPATS2 ARL13B DDHD1 PPIP5K1 RAB30 SYMPK C9orf43
SERHL2 MEIG1 ENDOD1 PWP1 URB1 LRRC14 GEMIN7 CCT6B NRSN2 FRS2 INPP5F SLC6A16 CPXM1 LIG4 FCRL3 ARHGAP12 PDZK1 SHMT2 IGLV5-52 EIF2AK3 CCDC97 RPL22L1 PPM1K BAIAP3 MRTFB
AMFR UCKL1 ACACA BUB1B FCRLB KHDRBS2 FAM43A MTHFD1 CXCR5 CCR9 MYO1C MCM7 CEPT1 GABPB2 GEN1 CCL3 ZNF19 DUS4L-BCAP29 JADE3 ZNF875 CD80 ATF7IP FMO4 DNAL1 LDAH
TESK1 LEKR1 UGT8 MAP4K2 FAM177B STRADB ZNF275 TRIM44 PLCG2 TIMELESS IGKV1D-39 AIFM2 C19orf18 NOC3L EFHC1 RABEP2 ATP11C
